Organism: Caenorhabditis elegans
Source: Alliance of Genome Resources disease annotations
Evidence codes: IEA electronic annotation

Associated genes (1):
- nekl-4 (Serine/threonine-protein kinase D1044.8): implicated via orthology, IEA based on NEK10 (Hsa)

Disease: primary ciliary dyskinesia 44
A primary ciliary dyskinesia characterized by recurrent sinopulmonary infections, defective mucociliary clearance, short respiratory epithelial cell motile cilia with decreased motility, and absence of situs inversus that has material basis in homozygous or compound heterozygous mutation in the NEK10 gene on chromosome 3p24.1.
Identifier: DOID:0111851
Synonyms: CILD44; primary ciliary dyskinesia 44 without situs inversus
Parent terms: is a autosomal recessive disease; is a primary ciliary dyskinesia
